# amiodarone

Organism: Homo sapiens
Source: DSigDB
Evidence: approved drug, ChEMBL activity

Targets (8):
- CBX1 (chromobox 1): Potency 44668.4 nM
- CYP1A2 (cytochrome P450 family 1 subfamily A member 2)
- CYP2C19 (cytochrome P450 family 2 subfamily C member 19)
- CYP2C9 (cytochrome P450 family 2 subfamily C member 9)
- CYP2D6 (cytochrome P450 family 2 subfamily D member 6 (gene/pseudogene)): Potency 31622.8 nM; AC50 31622.8 nM
- GMNN (geminin DNA replication inhibitor): Potency 20596.2 nM; Potency 12995.3 nM
- MTOR (mechanistic target of rapamycin kinase): Potency 13091.8 nM
- SQLE (squalene epoxidase)
